Gene list: lectin
Organism: Homo sapiens
Source: Harmonizome dataset GeneRIF Biological Term Annotations
Set type: biological term
Association: gene-biological term associations from literature-supported statements describing functions of genes
Measurement: association by literature curation

Genes (102):
- LGALS13 (galectin 13)
- SRGN (serglycin)
- MAPK14 (mitogen-activated protein kinase 14)
- FCGR2A (Fc gamma receptor IIa)
- ERLEC1 (endoplasmic reticulum lectin 1)
- CALR (calreticulin)
- C4A (complement C4A (Chido/Rodgers blood group))
- ITLN1 (intelectin 1)
- LPA (lipoprotein(a))
- OS9 (OS9 endoplasmic reticulum lectin)
- SFTPD (surfactant protein D)
- CLEC1B (C-type lectin domain family 1 member B)
- MRC1 (mannose receptor C-type 1)
- SELP (selectin P)
- MBL3P (mannose-binding lectin family member 3, pseudogene)
- COLEC11 (collectin subfamily member 11)
- LMAN1 (lectin, mannose binding 1)
- PDPN (podoplanin)
- SOD3 (superoxide dismutase 3)
- GALNT1 (polypeptide N-acetylgalactosaminyltransferase 1)
- SIGLEC8 (sialic acid binding Ig like lectin 8)
- MASP2 (MBL associated serine protease 2)
- PTX3 (pentraxin 3)
- FCN1 (ficolin 1)
- F9 (coagulation factor IX)
- TNF (tumor necrosis factor)
- ACAN (aggrecan)
- SUMF1 (sulfatase modifying factor 1)
- CD200 (CD200 molecule)
- CLEC7A (C-type lectin domain containing 7A)
- CLEC9A (C-type lectin domain containing 9A)
- TLR4 (toll like receptor 4)
- CD302 (CD302 molecule)
- BSG (basigin (Ok blood group))
- MBL2 (mannose binding lectin 2)
- CD209 (CD209 molecule)
- APCS (amyloid P component, serum)
- PODXL (podocalyxin like)
- PLAUR (plasminogen activator, urokinase receptor)
- DCN (decorin)
- ZG16B (zymogen granule protein 16B)
- PDIA2 (protein disulfide isomerase family A member 2)
- CLEC4C (C-type lectin domain family 4 member C)
- LTA (lymphotoxin alpha)
- PTPRC (protein tyrosine phosphatase receptor type C)
- MUC6 (mucin 6, oligomeric mucus/gel-forming (gene/pseudogene))
- TLR3 (toll like receptor 3)
- FCN2 (ficolin 2)
- TGFB1 (transforming growth factor beta 1)
- LGALS1 (galectin 1)
- TP53 (tumor protein p53)
- IL10 (interleukin 10)
- HIF1A (hypoxia inducible factor 1 subunit alpha)
- C4B (complement C4B (Chido/Rodgers blood group))
- DEFB126 (defensin beta 126)
- DEFA1 (defensin alpha 1)
- DMBT1 (deleted in malignant brain tumors 1)
- SELPLG (selectin P ligand)
- CFTR (CF transmembrane conductance regulator)
- PTPN22 (protein tyrosine phosphatase non-receptor type 22)
- PLAU (plasminogen activator, urokinase)
- ITGB2 (integrin subunit beta 2)
- NFKB1 (nuclear factor kappa B subunit 1)
- IFNG (interferon gamma)
- COLEC12 (collectin subfamily member 12)
- ITGAM (integrin subunit alpha M)
- ITGA1 (integrin subunit alpha 1)
- PECAM1 (platelet and endothelial cell adhesion molecule 1)
- C1GALT1 (core 1 synthase, glycoprotein-N-acetylgalactosamine 3-beta-galactosyltransferase 1)
- MASP1 (MBL associated serine protease 1)
- SLC35C1 (solute carrier family 35 member C1)
- MBL1P (mannose binding lectin 1, pseudogene)
- TFF2 (trefoil factor 2)
- SIGLEC1 (sialic acid binding Ig like lectin 1)
- SOCS3 (suppressor of cytokine signaling 3)
- SERPING1 (serpin family G member 1)
- CLEC4G (C-type lectin domain family 4 member G)
- SYVN1 (synoviolin 1)
- IL6 (interleukin 6)
- ITGB1 (integrin subunit beta 1)
- REG4 (regenerating family member 4)
- ERP44 (endoplasmic reticulum protein 44)
- CLEC10A (C-type lectin domain containing 10A)
- LGALS3 (galectin 3)
- FCN3 (ficolin 3)
- C2 (complement C2)
- CLEC12A (C-type lectin domain family 12 member A)
- SELL (selectin L)
- CD14 (CD14 molecule)
- TYROBP (transmembrane immune signaling adaptor TYROBP)
- CLEC2D (C-type lectin domain family 2 member D)
- FCER2 (Fc epsilon receptor II)
- CLEC4E (C-type lectin domain family 4 member E)
- C3 (complement C3)
- LGALS9 (galectin 9)
- PPARA (peroxisome proliferator activated receptor alpha)
- IFNB1 (interferon beta 1)
- SFTPA1 (surfactant protein A1)
- LGALS8 (galectin 8)
- CD33 (CD33 molecule)
- CLEC4D (C-type lectin domain family 4 member D)
- LY75 (lymphocyte antigen 75)
